Organism: Mus musculus
Source: Mouse Genome Informatics, Mammalian Phenotype annotations of single-gene genotypes

Genes whose perturbation gives this phenotype (6):
- Arx (aristaless related homeobox): Arx<tm1Kki>/Y PMID:12379852
- Thoc2 (THO complex 2): Thoc2<em1Gecz>/Y PMID:38331934
- Cbln1os (cerebellin 1 precursor protein opposite strand): Cbln1os<em1Xis>/Cbln1os<em1Xis> PMID:33762741
- Sox11 (SRY (sex determining region Y)-box 11): Sox11<tm1.2Llei>/Sox11<tm1.2Llei> PMID:23483698
- Wdfy3 (WD repeat and FYVE domain containing 3): Wdfy3<disc>/Wdfy3<disc> PMID:25198012
- Psen1 (presenilin 1): Psen1<tm4.1Shn>/Psen1<tm4.1Shn> PMID:25741723; Psen1<tm5.1Shn>/Psen1<tm5.1Shn> PMID:25741723

Phenotype: decreased cortical ventricular zone thickness
decrease in the depth or width of the cortical ventricular zone
Identifier: MP:0014558
Synonyms: reduced VZ thickness; thin cortical ventricular zone
Parent terms: is a abnormal cortical ventricular zone thickness
